# ATP-dependent polydeoxyribonucleotide 5'-hydroxyl-kinase activity

Organism: Aspergillus nidulans FGSC A4
Source: Gene Ontology annotations
Aspect: molecular function
Evidence codes: IBA biological aspect of ancestor; IEA electronic annotation

Catalysis of the reaction: ATP + 5'-dephospho-DNA = ADP + 5'-phospho-DNA.

Genes annotated directly (1):
- ANIA_05751 (putative DNA 3'-phosphatase Tpp1): enables, IBA; IEA

Identifier: GO:0046404
Synonyms: ATP-dependent DNA kinase activity
Parent terms: is a ATP-dependent polynucleotide 5'-hydroxyl-kinase activity
